BBX
Homo sapiens, Enrichr library Enrichr Submissions TF-Gene Coocurrence

Set type: genes that most often occur with a transcription factor in gene lists submitted by users
Resource: http://amp.pharm.mssm.edu/Enrichr

Genes (299):
ABCA1, ABLIM1, ADD3, AFF1, AFF4, AHNAK, AKAP13, AKAP9, AKT3, ALCAM, ANK3, ANKRD12, ANKRD17, ANXA1, ANXA2, APC, APP, ARHGAP21, ARHGAP5, ARHGEF12, ARID1B, ARID2, ARID4B, ARID5B, ARRDC3,
ASAP1, ASH1L, ASPH, ATM, ATP11B, ATP2B1, ATP2B4, ATRX, ATXN1, AURKB, B2M, BAZ1A, BAZ2B, BCL6, BCLAF1, BHLHE40, BIRC6, BMPR2, BPTF, BRWD1, BTG1, BTG2, CALD1, CAMK2D, CBLB,
CBX5, CCDC88A, CCND1, CCND2, CD2AP, CD44, CD47, CDK6, CDKN1A, CELF2, CELSR1, CEP170, CEP350, CERS6, CFLAR, CHD1, CHD2, CHD6, CHD7, CHD9, CITED2, CLIC4, CPEB4, CREB1, CREB3L2,
CREBRF, CRIM1, CTDSP2, CUX1, DAAM1, DDIT4, DDR2, DICER1, DNPEP, DPYSL2, DST, DUSP1, DUSP6, EEA1, EFNA2, EGR1, EIF4G3, ENAH, EPRS1, ERBIN, ERC1, ETS1, FAT1, FEM1C, FLNB,
FN1, FNDC3A, FNDC3B, FOS, FOXO1, FOXO3, FOXP1, FRYL, GOLGA4, GOLIM4, GPI, GSK3B, HELZ, HHAT, HIF1A, HIPK2, HIPK3, HIVEP2, HNRNPU, HOOK1, HOOK2, HOOK3, HSP90AA1, HSPA8, ID2,
IGF1R, IL6ST, IQGAP1, IRS2, ITGB1, ITM2C, ITPR1, ITPR2, JAK1, JARID2, JMJD1C, JUN, KAT6B, KIF1B, KIF5B, KLF6, KLF7, KLHL24, KMT2A, KMT2C, KMT2E, KTN1, LAMC1, LCOR, LNPEP,
LPAR1, LPP, LRIG1, LRRFIP1, MACF1, MAN2A1, MAP1B, MAP3K1, MAP4K4, MARCKS, MBNL1, MBNL2, MED13, MED13L, MEF2C, MGA, MKLN1, MRTFA, MSI2, MXI1, MYCBP2, MYH9, MYO10, NAV2, NCOA2,
NCOA3, NCOA7, NCOR2, NDRG1, NEDD4L, NEK7, NF1, NFAT5, NFIA, NFIB, NFKBIA, NIPBL, NKTR, NR3C1, NRIP1, NRP1, NUCKS1, NUFIP2, OSBPL8, OXR1, PALLD, PAM, PARP14, PBX1, PCMTD1,
PDLIM5, PDPK1, PFKFB3, PHACTR2, PHC3, PHF3, PHIP, PIGU, PIK3C2A, PIK3R1, PJA2, PKN1, PKN2, POLR1G, PPP1R12A, PPP3CA, PRG2, PRKCSH, PRNP, PRRC2C, PSD3, PTK2, PTP4A3, PXDN, RB1CC1,
RBMS1, RDX, RERE, REV3L, RICTOR, RIF1, RO60, ROBO1, ROCK1, ROCK2, RORA, RREB1, RSF1, RTN4, RUNX1, SCAF11, SERPINB8, SKIL, SLC38A1, SLC38A2, SLC4A7, SLK, SMAD3, SMARCA2, SOS1,
SOX4, SPAG9, SPTBN1, STAG2, STAT1, STAT3, SYNE2, TACC1, TAOK1, TBL1XR1, TCF12, TCF4, TCF7L2, TEAD1, TET2, THBS1, TMEM123, TNPO1, TNRC6B, TNS1, TNS3, TOP2B, TRAF3, TRIO, TRPS1,
TSC22D1, TXNIP, USP25, UTRN, VCAN, VEGFA, VIM, VPS13C, WNK1, WSB1, XRN1, ZBTB20, ZBTB38, ZEB1, ZEB2, ZFHX3, ZFP36L1, ZFP36L2, ZMAT3, ZMIZ1, ZMYND8, ZNF148, ZNF292, ZSWIM6
